# Inh L1-2 SST PRRT4, allen brain

Organism: Homo sapiens
Source: Human Reference Atlas ASCT+B tables
Organ: allen brain
References: Bakken, Trygve E et al. 2021. “Comparative Cellular Analysis of Motor Cortex in Human, Marmoset and Mouse.” Nature 598 (7879): 111–19. https://doi.org/10.1038/s41586-021-03465-8.; https://doi.org/10.1038/s41586-021-03465-8

Gene markers (2):
LOC101927843, LOC101929028

Located in: Primary motor cortex
